# Multicomponent signaling complex, anti-CD40 stimulated (Birc2, Birc3, Cd40, Ikbkg, Map2k4, Map2k7, Map3k1, Traf2, Ube2n) (mouse)

Organism: Mus musculus
Source: Enrichr library CORUM
Set type: subunits of a protein complex or assembly
Resource: http://mips.helmholtz-muenchen.de/genre/proj/corum/

Genes (9):
Birc2, Birc3, Cd40, Ikbkg, LOC100044509, LOC100046119, Map2k4, Map3k1, Traf2
